# colon adenoma

Organism: Mus musculus
Source: Rat Genome Database disease ontology annotations
Evidence codes: IMP mutant phenotype; ISO sequence orthology

A colonic benign neoplasm that has material basis in epithelial tissue with glandular origin.

Genes annotated directly (9):
- Cacna1d (calcium channel, voltage-dependent, L type, alpha 1D subunit): ISO PMID:29079724
- Rbp4 (retinol binding protein 4, plasma): ISO PMID:25712946
- Rac1 (Rac family small GTPase 1): ISO PMID:12865273
- Tet2 (tet methylcytosine dioxygenase 2): ISO PMID:29875879
- Ccnd1 (cyclin D1): severity, ISO PMID:11375949
- Chka (choline kinase alpha): ISO PMID:10363580
- Igf2bp1 (insulin-like growth factor 2 mRNA binding protein 1): IMP PMID:26194191
- Axin2 (axin 2): ISO PMID:11809809
- Ccnd2 (cyclin D2): severity, ISO PMID:11375949

Identifier: DOID:0050912
Parent terms: is a colonic benign neoplasm; is a adenoma
